Organism: Mus musculus
Source: MSigDB 2026.2.Mm, GO molecular function

Members (14):
Acp3, Alpl, Bpnt1, Bpnt2, Enpp3, Hddc2, Nt5c, Nt5c1a, Nt5c1b, Nt5c2, Nt5c3, Nt5c3b, Nt5e, Nt5m

Set: GOMF_NUCLEOTIDASE_ACTIVITY
nucleotidase activity
Exact source: GO:0008252
